Organism: Homo sapiens
Source: DIANA-TarBase v9

Targets supported by HITS-CLIP (280):
ABHD2, ABL2, ADAMTS19, ADNP, AFF1, AMMECR1L, ANKRD27, AP4B1, AP4E1, ARCN1, ARF1, ARF4, ARHGEF3, ARID2, ARIH1, ARMC8, ARRDC4, ATAD2, ATAD2B, ATF7IP, ATIC, ATL2, ATP5MC3, ATP8B2, AVL9,
BAMBI, BAZ1B, BAZ2A, BIRC6, BLACAT1, BPNT2, BRPF1, C3orf70, CANX, CD47, CDC27, CDH11, CDK17, CDK2, CDK5R1, CEP20, CHD1, CHD9, CHEK1, CLINT1, CLPX, CMBL, CNBP, CNOT7, COG5,
COPB1, COPS2, CSDE1, CSNK2A1, CTR9, CTTNBP2NL, DCAF12, DCTN2, DENND4B, DHX9, DICER1, DIS3L2, DKK1, DNM1L, DR1, DUSP5, DYRK2, E2F3, ECE1, EEA1, EIF1, EIF5A2, ELOVL6, EPS15, ETV1,
EXOSC8, FAM168B, FAM199X, FAT1, FAT4, FBXL4, FBXO5, FGF9, FMC1-LUC7L2, FNDC3B, FOXP1, FRYL, GALNT3, GALNT5, GAS2L3, GCLM, GLCCI1, GNAS, GSK3B, GTF3C2, HAPSTR1, HECTD1, HERC1, HEXB, HIF1A,
HIVEP2, HMG20A, HNRNPA0, HNRNPF, HOMER1, HSP90AA1, HSP90AB1, HSPA4, HUWE1, IARS1, INSIG2, IQGAP1, IRF2BPL, ITM2B, KIF13A, KLF12, KMT2C, KMT2D, LARS1, LEMD3, LNX2, LOC128031836, LOC128125822, LSM11, LSM14A,
MAGI1, MAPK14, MAPK8, MARVELD2, MBIP, MEF2D, MEGF9, MEIS2, MGA, MIDEAS, MLLT10, MORC3, MROH7-TTC4, MYBL1, NCOA1, NCOA4, NDFIP1, NEK7, NFAT5, NFIL3, NFIX, NMD3, NOL6, NPNT, NR1D2,
NRP1, NSD1, NSD3, NUFIP2, NUP160, OCRL, OSBPL9, OSTM1, OXR1, PABPC1, PDE7A, PDS5A, PGRMC1, PHF2, PHF6, PHLDA1, PLEKHA3, PLK2, PNISR, PPP1R15B, PPP2CA, PPP4R3B, PRDX4, PRICKLE2, PRKAR2A,
PROSER1, PRPF40A, PRR16, PSD3, PTP4A1, PTPDC1, PTPN12, PTPRJ, RAD21, RAI14, RASEF, RBMS1, RC3H2, REEP3, REV3L, RGS3, RMDN1, ROBO1, RPL12, RPS6KB1, RTF1, SENP6, SF3B3, SGK1, SH3D19,
SHANK2, SIAH2, SLC20A1, SLC20A2, SLC25A3, SLC35F5, SLC36A4, SLC38A2, SLC4A7, SLF2, SMG1, SNAI2, SNN, SNX2, SOCS5, SOX9, SP4, SPTBN1, SRSF10, SSH1, STAG1, STIP1, STRN3, SUCO, SUFU,
SYNCRIP, TACC2, TAOK1, TBL1XR1, TGFBR1, TGFBR2, THBS1, TJP1, TM7SF3, TMEM161B, TMEM167A, TMEM245, TMEM267, TNKS2, TRIO, TRPM7, TSLIG2, TTC4, TUG1, TXLNG, U2AF1, UBE2QL1, UBR1, UBR3, UBR4,
UGCG, UHMK1, UQCRH, USP28, USP31, USP42, USP7, VPS54, WDFY3, WDR36, WNK3, XPO1, ZBED6, ZBTB11, ZBTB18, ZBTB33, ZBTB34, ZC3H11A, ZFAND6, ZFYVE26, ZFYVE28, ZHX1, ZMYM2, ZNF281, ZNF462,
ZNF608, ZNF639, ZNHIT2, ZNHIT6, ZNRF2

microRNA: hsa-miR-10399-5p
